Organism: Drosophila melanogaster
Source: FlyBase phenotype annotations (phenotypic class, or the anatomical structure affected)
Further genes annotated only to more specific terms: 423

Genes whose perturbation gives this phenotype (16):
- bnl (branchless): bnl<708> PMID:15848387
- rho (rhomboid): rho<207> PMID:15848387
- hh (hedgehog): hh<520> PMID:15848387; hh<688> PMID:15848387
- shg (shotgun): shg<2> PMID:14597571
- dmt (dalmatian): dmt<589> PMID:15848387
- gloin: gloin<2009> PMID:15848387; gloin<1043> PMID:15848387; gloin<1273> PMID:15848387; 8 more
- heca (headcase): heca<43> PMID:8575315; heca<97> PMID:8575315; heca<50> PMID:8575315; 1 more
- rhea (rhea): rhea<14-69> PMID:21750678; rhea<13-8> PMID:21750678
- stumps (stumps): stumps<65> PMID:15848387; stumps<2756> PMID:15848387; stumps<1468> PMID:15848387; 4 more
- Rbcn-3A (Rabconnectin-3A): Rbcn-3A<11L>
- Stat92E (Signal-transducer and activator of transcription protein at 92E): Stat92E<F>; Stat92E<06346> PMID:14654218
- Abd-B (Abdominal B): Abd-B<r.hs> PMID:8105875
- salm (spalt major): salm<hs.PK> PMID:8681802
- knk (knickkopf): knk<unspecified> PMID:16339194
- klar (klarsicht): klar<2679> PMID:15848387
- hry (hairy): hry<674> PMID:15848387

Phenotype: tracheal system
Air-filled network of tracheae, opening to the exterior via spiracles and containing minute tracheoles where gaseous exchange between air and tissues occurs (Miller, 1950).
Identifier: FBbt:00005024
Synonyms: respiratory system
Parent terms: is a organ system
Child terms with annotated genes: larval tracheal system (401); pupal tracheal system (23); adult tracheal system (14); tracheal metamere (34); tracheocyte (28); tracheal section (205); spiracle (129); peritracheal cell (1)
